# Schizophrenia

Organism: Homo sapiens
Source: Enrichr library PhenGenI Association 2021
Set type: genes mapped to variants associated with a trait
Resource: https://www.ncbi.nlm.nih.gov/gap/phegeni

Genes (1452):
AASDHPPT ABCB1 ABCC10 ACSM1 ACTG1P14 ACTN4P1 ADAM20P3 ADAMTS16 ADAMTS2 ADAMTS6 ADAMTSL3 ADAMTSL4-AS1 ADCK1 ADCY1 ADCY7 ADGRE3 ADGRL2 ADGRL4 ADGRV1 ADH5P2 ADRA1D AFF3 AGAP1 AGBL1 AGER
AGO4 AGTRAP AHCYP5 AIG1 AKIRIN2 AKT3 ALDH1L1-AS2 ALKBH1 ALMS1 AMBP ANK3 ANKRD11 ANKRD36 ANKRD55 ANKS1B ANO3 ANO4 ANO5 ANO6 APBA1 AQP10 AQP8 ARC ARFGEF2 ARHGAP31
ARHGAP40 ARHGAP42P2 ARHGAP5-AS1 ARHGEF26 ARHGEF28 ARL14EP ARL2 ARL3 ARL6IP1P3 ARSG AS3MT ASAP1 ASB1 ASCL1 ASPG ATF1P1 ATOH1 ATOSA ATP2A2 ATP2B2 ATP5MC2P4 ATP6V1G1P6 ATXN7L1 ATXN8OS AUTS2
AZIN1 B9D1 BAGE2 BAK1 BANK1 BARHL2 BATF2 BCAS2P3 BCL11A BCL11B BCL9 BICC1 BMAL1 BMP7 BNIP3L BORCS7 BORCS7-ASMT BRD1 BRINP1 BRINP2 BRINP3 BTAF1 BTBD7P2 BTF3P11 BTLA
BTN3A1 C11orf87 C12orf42 C12orf76 C16orf82 C1orf167 C3orf38 C3orf49 C6orf118 C6orf62 CA12 CA8 CAAP1 CACNA1B CACNA1C CACNA1I CACNA1S CACNB2 CACNG3 CALB2 CALD1 CALM2P1 CALN1 CAMKMT CAPN14
CAPN2 CAPZA3 CARMIL1 CASC17 CASP12 CBLN2 CBX1P5 CBX2 CBX3P6 CCDC122 CCDC13 CCDC182 CCDC192 CCDC60 CCNH CCNQP1 CCSER1 CCT3P1 CCT6P5 CDC14C CDC16 CDC25C CDC42P6 CDCA4P1 CDH11
CDH12 CDH13 CDK1 CDK10 CEACAM21 CENPM CERCAM CERS6 CFAP418-AS1 CFAP58 CHCHD2P9 CHCHD4P2 CHCHD6 CHD2 CHRNA2 CHRNA3 CICP21 CIRSR CKS1BP2 CLC CLCN3 CLDN10 CLDN10-AS1 CLEC17A CLIC5
CLIP1 CLK2P1 CLMP CMKLR2-AS CMYA5 CNKSR2 CNNM2 CNNM3 CNTN2 CNTN4 CNTN5 CNTNAP5 COA8 COL25A1 COL26A1 COMMD10 COMT COQ10B COX6CP5 COX7A2P2 CPNE8 CR1 CR1L CRB1 CREB1
CREB3L1 CRLF2 CRYAA CRYGFP CSMD1 CTD-2154B17.1 CTDP1 CTNNA3 CTNND2 CTSC CUL3 CUX1 CUX2P1 CWC22 CWC27 CWH43 CXCL12 CXXC5 CYCSP22 CYCSP3 CYCSP30 CYP26B1 CYP4B1 CYP7B1 DAZL
DCC DCN DCP1A DCST2 DDB2 DDX10P2 DDX31 DDX56 DENND2B DGKI DGKZ DGKZP1 DHX40 DICER1 DIPK1A DKK3 DLG2 DLGAP1-AS5 DLGAP2 DLX2 DMAC1 DMTF1 DNAH1 DNAJA1P4 DNAJA3
DNAJB8 DNAJB8-AS1 DNAJC11 DOCK1 DOCK4 DOP1A DOP1B DPP10 DPP4 DPYD DRAXIN DSEL DST DTNA DTNB DUSP4 DUTP6 DYM DYNC1I2 DYNLL1P1 EBLN3P EDIL3 EEF1A1P37 EEF1B2P5 EEFSEC
EFCAB14 EFEMP1 EFHD1 EFNA5 EFNB1 EFR3B EGFEM1P EGR2 EIF2S2P7 EIF3F EIF3FP3 EIF4E2P1 EIF4EBP2P3 ELAC2 ELAVL4 ELF2P4 ELP3 EMB EMC2 EML6 EMX1 EMX2OS ENOX1 EP300-AS1 EPC2
EPG5 EPHA4 EPHB1 EPN2 EPO ERBB4 ERCC4 ERCC8 ERLIN1 ETF1 ETS1 EVL EXOC2 EXOC4 EXT1 FABP6 FAM120A FAM149B1P1 FAM43A FAM53C FAM86B3P FANCA FAP FAR2 FARSB
FBXO11 FBXW4 FBXW7 FCGR2A FER FES FEZ1 FEZF1 FGF12 FGF8 FHIT FLJ31104 FLJ31662 FLYWCH1P1 FMN2 FMO10P FMOD FOXF2 FOXN2 FOXO3 FOXO6 FOXP1 FOXQ1 FRK FRMD4B
FRMD5 FSTL5 FTCDNL1 FTH1P8 FTLP18 FTLP7 FUCA2 FURIN FUT9 GABBR2 GALNT10 GALNT17 GALNT2 GAP43 GAPDHP21 GAPDHP70 GARIN3P1 GATAD2A GBE1 GFRA2 GGTA2P GID4 GIGYF2 GJA4 GLG1
GLIS3 GLT6D1 GLT8D1 GLULP5 GLULP6 GMNN GNG7 GP2 GPBP1 GPC1 GPC6 GPHRP1 GPM6A GPR50 GRAMD1B GRB10 GRIA1 GRID1 GRIK1 GRIK3 GRIN2A GRIN2B GRM3 GRM7 GSAP
GSDME GTF3C4 GTSCR1 GUCY1A2 GUSBP1 GUSBP2 H2AC15 H2BC10 H2BC11 H2BC15 H3C8 H3Y1 H4C3 HACE1 HAVCR1P2 HAX1 HCG23 HCN1 HDAC4 HDHD2 HECW2 HFE HGF HHAT HIBCH
HINT1 HLA-B HLA-DMA HLA-DMB HLA-DOB HLA-DQA1 HLA-DQA2 HLA-DQB1 HLA-DRB1 HLA-K HLA-U HLA-X HMCN1 HMGB1P18 HMGB1P22 HMGB1P36 HMGB3P15 HMGB3P24 HMGB3P26 HMGB3P3 HNRNPA1L3 HNRNPA1P20 HNRNPA1P46 HNRNPA1P47 HNRNPA3P3
HNRNPA3P8 HNRNPRP2 HPGDS HPRT1P2 HS3ST3A1 HS3ST4 HS3ST5 HS6ST3 HSP90AA4P HSP90AB7P HSPA8P12 HSPD1P6 HSPD1P9 HSPE1P1 HSPE1P16 HTR1B HTR3A HTR3B HTR5A HULC ICE1 IFTAP IGLC7 IGSF11 IGSF9B
IL1R1 IL1R2 IL20RB ILDR2 IMMP2L IMPG1 INHBA INSIG1 IQANK1 IQGAP2 IRF4 ISCA1P3 ITGA6 ITIH1 ITIH3 ITIH4 ITPR3 JAM3 JCAD JDP2 JKAMP JRK JRKL-AS1 KALRN KBTBD8
KCNA1 KCNA3 KCNA5 KCNB1 KCNG2 KCNH8 KCNIP1 KCNIP1-OT1 KCNMB1 KCNMB2 KCNN3 KCNQ5 KCNS3 KCTD12 KCTD13 KCTD9P6 KDM4A KDM4B KDM4C KIAA1549 KIF21A KIF21B KIF26B KIF2B KIF5B
KIF5C KIFBP KIRREL3-AS3 KIT KLF12 KLF13 KLF15 KLF6 KLF9 KLHL29 KMT2A KRT18P24 KRT18P50 KRT18P63 KRT19P2 KRT8P21 KYAT1 KYNU LARS2 LCMT1 LEF1-AS1 LEMD2 LEP LETM2 LGSN
LHFPL3 LIG4 LIMA1 LIMK2 LIN28B LINC00243 LINC00290 LINC00299 LINC00301 LINC00322 LINC00332 LINC00351 LINC00457 LINC00492 LINC00499 LINC00571 LINC00595 LINC00606 LINC00618 LINC00640 LINC00676 LINC00681 LINC00701 LINC00707 LINC00709
LINC00838 LINC00841 LINC00845 LINC00861 LINC00862 LINC00870 LINC00898 LINC00900 LINC00906 LINC00938 LINC00964 LINC01016 LINC01029 LINC01107 LINC01122 LINC01152 LINC01220 LINC01239 LINC01248 LINC01249 LINC01255 LINC01360 LINC01470 LINC01478 LINC01539
LINC01550 LINC01551 LINC01583 LINC01592 LINC01619 LINGO2 LIPC LMBR1 LNX1 LNX2 LOC100128325 LOC100128966 LOC100133286 LOC100287477 LOC100506127 LOC100506679 LOC100507431 LOC100507564 LOC101927245 LOC101927404 LOC101927502 LOC101927560 LOC101927587 LOC101927741 LOC101927854
LOC101927874 LOC101928280 LOC101928590 LOC101928694 LOC101928823 LOC101928882 LOC101928937 LOC101929006 LOC101929468 LOC101929563 LOC101929579 LOC101929710 LOC101929727 LOC101929754 LOC102467655 LOC102723436 LOC102724001 LOC102724058 LOC102724443 LOC102724457 LOC102724552 LOC102724659 LOC157273 LOC284241 LOC284930
LOC399716 LOC399886 LOC642484 LOC643542 LOC729987 LPCAT4 LPL LPP LRFN2 LRP4 LRP8 LRRIQ3 LRRN2 LRRTM4 LSM1 LUZP2 MACIR MACROD2 MAD1L1 MAFB MAGI2 MAIP1 MALAT1 MAN2A1 MANEA
MAP1LC3P MAP3K11 MARCKSL1P1 MARK2 MATN1 MAU2 MBNL1 MCHR1 ME1 MECR MED30 MEF2C MEF2C-AS1 MGAT3 MGAT5 MICA MICAL2 MINDY2 MINPP1 MIPEPP2 MIPEPP3 MIR100 MIR1202 MIR124-1HG MIR125B2
MIR1273H MIR129-1 MIR1301 MIR1302-4 MIR137 MIR137HG MIR147A MIR148A MIR211 MIR217 MIR2682 MIR29B2 MIR29C MIR3169 MIR3660 MIR3681 MIR3924 MIR4266 MIR4268 MIR4272 MIR4300 MIR4301 MIR4432 MIR4454 MIR4468
MIR4493 MIR4729 MIR4747 MIR5192 MIR5702 MIR573 MIR597 MIR625 MIR629 MIR6828 MIR6889 MIR8081 MIR9-2 MIR9-3 MIRLET7BHG MKLN1 MKNK1 MLN MMD MMP16 MOCS2 MOSMO MPC2 MPHOSPH9 MRM2
MRPS11P1 MRPS17P3 MRPS23 MRPS30 MRPS35P1 MRPS36P1 MRTFA MSGN1 MSI2 MSR1 MSRA MTCL1P1 MTCO1P2 MTCO3P1 MTERF4 MTF2 MTHFD1L MTHFD2P4 MTND1P6 MTND2P20 MTND2P7 MTND5P17 MTND5P3 MTND5P30 MTND5P5
MTPN MTRFR MTUS2 MTX3 MUCL3 MYO16-AS1 NAB2 NALCN NALCN-AS1 NALF1-IT1 NCKAP5 NCOA4P1 NDST3 NDUFA12 NDUFS5P2 NEBL-AS1 NECTIN1 NEGR1 NEK4P1 NEURL1 NFATC1 NFATC3 NFIA NFKB1 NFS1
NFU1P2 NGEF NINJ2 NKAIN2 NKAPL NLGN1 NLGN4X NLRC5 NMB NMNAT1P2 NOL4 NOM1 NOS1 NOS1AP NOTCH4 NOTO NOX3 NPAS3 NPC1L1 NPM1P10 NPM1P28 NPM1P52 NPTX1 NPY NPY1R
NR3C2 NR4A2 NRAD1 NRBF2 NRBF2P3 NRCAM NREP NRG1 NRG1-IT3 NRG3 NRGN NRIP1 NRP1 NSG1 NSMCE2 NT5C2 NT5C3AP1 NTM NTRK3 NUBPL NUDT12 NUDT15P1 NUP210 NUP50P2 NXN
NXPH1 NYAP2 OFCC1 OPCML OPRD1 OR10D1P OR10D3 OR2BH1P OR2H5P OR7E100P OR8A1 OR8Q1P OSBPL9P4 OSCP1 OSTF1 OTOL1 OTOS OTUD7B OTX2P1 OXR1 PABPC1P11 PABPC1P2 PAEP PAK2 PAK6
PALB2 PALS2 PARP8 PBX2 PCAT5 PCBP3 PCDH15 PCDH20 PCDH9 PCDHA1 PCLO PCMTD1P3 PCNX1 PCNX3 PDC PDE4B PDE5A PDZD8 PECR PEPD PGBD3P1 PGBD4P8 PGPEP1 PHACTR2 PHACTR3
PHB1P14 PHF20 PHF21A PHF5AP5 PIK3C2A PIK3C2G PIK3R1 PIM3 PJA1 PKNOX2 PKP4P1 PLA2G4A PLAA PLCB1 PLCB2 PLCH2 PLCL1 PLCL2 PLSCR5 PLXNA4 PMVK POC1B POLN POLR1H POM121L2
POMT2 POP7 POU3F2 POU6F2 PPA1P2 PPARGC1A PPDPF PPFIA2 PPIAP14 PPM1AP1 PPM1M PPP1R11 PPP1R13B PPP1R16B PPP1R21 PPP1R2C PPP1R36 PPP1R3B PPP2R2B PPP2R3A PPP3CA-DT PRDM14 PRELP PREPL PREX1
PRG4 PRKCQ PRKD1 PRKG1 PRKN PRLR PRMT7 PRMT8 PRORP PROX1-AS1 PRPF3 PRR34 PRRC2A PRRG2 PRSS35 PSD2 PSD3 PSMC1P3 PSORS1C1 PSTPIP2 PTBP2 PTGIS PTGS2 PTK6 PTMAP6
PTMAP8 PTPN13 PTPN6 PTPRD PTPRF PTPRG PTPRK PTPRT PTPRU PTTG1P1 PUS7P1 PWWP2A PXDNL PYDC2 QKI QPCT RAB11FIP5 RAB6C RAB8B RAD23BP1 RAF1P1 RALGAPA1 RALGPS1 RANBP3L RASA3
RASGRF2 RBFOX1 RBKS RBM26 RBMS3-AS2 RBMX2P1 RBX1 RCN1P1 RD3L RELN RENBP RERE RETREG2 RFESD RGS6 RGS7BP RHBDL3 RHOBTB1 RIMS1 RIPK2 RIT1 RMND5A RN7SKP6 RNA5SP139 RNA5SP142
RNA5SP169 RNA5SP171 RNA5SP173 RNA5SP181 RNA5SP228 RNA5SP271 RNA5SP272 RNA5SP347 RNA5SP348 RNA5SP353 RNA5SP397 RNA5SP404 RNA5SP459 RNA5SP46 RNA5SP63 RNA5SP68 RNA5SP73 RNA5SP87 RNA5SP93 RNA5SP94 RNF135 RNF180 RNF38 RNLS RNU6-15P
RNU6-34P RNU6-63P RNU6-67P RNU7-2P RNU7-51P RNY4P16 RNY5P5 ROBO2 RORA RPL10AP3 RPL11P2 RPL12P30 RPL13AP13 RPL15P2 RPL17P14 RPL17P33 RPL18P7 RPL19P11 RPL21P119 RPL21P126 RPL21P38 RPL21P40 RPL21P46 RPL21P59 RPL21P71
RPL21P80 RPL22P17 RPL23AP32 RPL23AP33 RPL23AP68 RPL23P11 RPL23P3 RPL26P14 RPL29P18 RPL29P27 RPL30P1 RPL30P9 RPL31P12 RPL31P55 RPL32P10 RPL32P31 RPL34P19 RPL34P25 RPL35AP15 RPL35AP19 RPL35P7 RPL35P9 RPL36AP21 RPL36P14 RPL39P10
RPL39P17 RPL3P8 RPL4P2 RPL4P5 RPL5 RPL5P19 RPL5P24 RPL6P5 RPL7AP12 RPL7AP56 RPL7L1P11 RPL7P20 RPL7P43 RPL7P6 RPL7P9 RPL9P19 RPLP2P3 RPS10P16 RPS15AP22 RPS15AP34 RPS15P6 RPS17P12 RPS17P17 RPS17P2 RPS17P8
RPS19BP1 RPS20P26 RPS25P4 RPS26P38 RPS26P51 RPS27P22 RPS29P13 RPS2P28 RPS2P34 RPS2P38 RPS6KA3 RPS6P15 RPS7P5 RPS9P2 RPSAP34 RPSAP37 RPSAP48 RPSAP52 RPTOR RSL24D1P4 RSPH14 RTKN2 RTN1 RUFY1 RUNX2
RUSC2 RWDD1P3 RWDD3 RYBP SALL3 SALL4P1 SAMD4A SATB2 SCAMP1 SCAPER SCHLAP1 SCN8A SCN9A SCRIB SDCBPP2 SDCCAG8 SEC11A SEC16B SEC61A1 SELENOH SEMA3A SEMA3C SEPHS1P6 SEPTIN10 SERPINA1
SETP9 SF3B1 SFMBT1 SFMBT2 SFPQ SFTA1P SGCD SGCZ SGK1 SH3GL3 SHC4 SHISA6 SHISA9 SHMT2 SHOX SIGLEC15 SKAP1 SLAIN2 SLAMF1 SLC10A4 SLC17A3 SLC17A6 SLC19A1 SLC25A17 SLC25A1P5
SLC25A3P1 SLC25A6P5 SLC30A8 SLC35A5 SLC35F2 SLC38A7 SLC39A8 SLC3A1 SLC45A1 SLC47A2 SLC4A10 SLC5A10 SLC7A14 SLC9B2 SLCO1B3 SLCO1B7 SLCO5A1 SLCO6A1 SLITRK1 SMAD7 SMARCA2 SMARCAD1 SMC5 SMG6 SMIM12
SMIM15-AS1 SMIM2-AS1 SNAP91 SNAPC3 SNED1 SNORA28 SNORA50A SNORA66 SNORA79 SNORC SNORD3P3 SNORD56B SNRPEP3 SNRPEP5 SNRPEP8 SNTB1 SNX19 SNX29 SNX7 SORCS3 SOX2-OT SOX5 SP4 SPA17 SPACA1
SPATA2P1 SPATA33 SPATS2L SPCS2P2 SPECC1 SPG7 SPHKAP SPMIP3 SPOPL SPTBN1 SPTLC1 SPTLC2 SRPK2 SRR SRXN1 SS18 ST13P13 ST13P7 ST3GAL1 STAG1 STEAP2-AS1 STK4 STT3A STUM STX8
SUCLA2P2 SUCNR1 SUFU SUMO2P20 SUMO2P4 SYNE1 SYNGAP1 SYT13 TAB1 TACC2 TAFA2 TBC1D22A-AS1 TBC1D29P TBC1D5 TBX1 TBX3 TBX5 TBXAS1 TC2N TCERG1L TCF15 TCF20 TCF4 TCP1P3 TDRD15
TDRP TEK TENM2 TENM2-AS1 TENM3 TENM4 TGFBR2 THOC7 THRB TMCC1P1 TMCO5B TMEM100 TMEM114 TMEM125 TMEM132D TMEM158 TMEM161B TMEM17 TMEM178B TMEM182 TMEM219 TMEM233 TMEM245 TMEM26 TMEM97P2
TMPRSS5 TMTC1 TMX2-CTNND1 TNIK TNKS TNXB TOMM20 TOMM22P6 TOX TPT1P9 TPTE TRAF3 TRAF3IP2-AS1 TRANK1 TRAPPC3 TRC-ACA1-1 TRC-GCA25-1 TRG-GCC4-1 TRH-GTG1-9 TRI-AAT10-1 TRI-AAT5-4 TRIB1 TRIB2 TRIM26 TRIM29
TRK-TTT2-1 TRMT9B TRPA1 TRPC4 TRPM6 TRPS1 TRR-TCG1-1 TRS-GCT1-1 TRT-AGT6-1 TRV-AAC1-5 TRV-CAC2-1 TRV-TAC4-1 TSN TSNARE1 TSPAN18 TSPAN2 TTC12 TTLL1 TTLL6 TTYH3 TUBAP1 TUSC3 UACA UBA52P1 UBA52P7
UBD UBE2WP1 UBLCP1 UFM1 UNC5CL UNGP1 UQCRFS1 USP24 VDAC1P7 VGLL2 VIPAS39 VLDLR-AS1 VMA21 VN1R18P VN2R20P VPS13C VPS45 VRK2 VSTM2B VTRNA1-3 VWC2 WDR82 WWOX XKR6 XTBD1P3
XYLB YBX1P3 YPEL1 YWHAE YWHAEP5 ZBBX ZBED4 ZBTB18 ZBTB20 ZBTB49 ZBTB7B ZBTB9 ZC3H7B ZC3HAV1L ZCCHC14 ZCCHC17 ZDHHC2 ZDHHC20 ZDHHC20P1 ZDHHC8 ZEB2 ZFAND2B ZFAND6 ZFHX3 ZFP42
ZFP57 ZFYVE28 ZKSCAN4 ZMIZ1 ZMIZ1-AS1 ZMYM4 ZNF292 ZNF326 ZNF362 ZNF365 ZNF385B ZNF473 ZNF473CR ZNF518B ZNF521 ZNF536 ZNF572 ZNF611 ZNF664 ZNF664-FAM101A ZNF804A ZNF823 ZNF860 ZSCAN31 ZSWIM6 ZWINT
ZZEF1
